Organism: Homo sapiens
Source: Harmonizome dataset GeneRIF Biological Term Annotations
Set type: biological term
Association: gene-biological term associations from literature-supported statements describing functions of genes
Measurement: association by literature curation

Genes (144):
- ACE (angiotensin I converting enzyme)
- AGTR1 (angiotensin II receptor type 1)
- AKT1 (AKT serine/threonine kinase 1)
- ALDOB (aldolase, fructose-bisphosphate B)
- APLN (apelin)
- APOB (apolipoprotein B)
- APOC3 (apolipoprotein C3)
- APP (amyloid beta precursor protein)
- AREG (amphiregulin)
- ASS1 (argininosuccinate synthase 1)
- AVP (arginine vasopressin)
- AZGP1 (alpha-2-glycoprotein 1, zinc-binding)
- BCL2L11 (BCL2 like 11)
- BMP2 (bone morphogenetic protein 2)
- BMP7 (bone morphogenetic protein 7)
- CCL13 (C-C motif chemokine ligand 13)
- CCL18 (C-C motif chemokine ligand 18)
- CCL2 (C-C motif chemokine ligand 2)
- CCL23 (C-C motif chemokine ligand 23)
- CCN2 (cellular communication network factor 2)
- CCND1 (cyclin D1)
- CCNE1 (cyclin E1)
- CD207 (CD207 molecule)
- CHKA (choline kinase alpha)
- CKMT1A (creatine kinase, mitochondrial 1A)
- CLCA1 (chloride channel accessory 1)
- CREB1 (cAMP responsive element binding protein 1)
- CSF3R (colony stimulating factor 3 receptor)
- CXCL10 (C-X-C motif chemokine ligand 10)
- CXCL8 (C-X-C motif chemokine ligand 8)
- CYBA (cytochrome b-245 alpha chain)
- CYBB (cytochrome b-245 beta chain)
- CYP11A1 (cytochrome P450 family 11 subfamily A member 1)
- CYP11B2 (cytochrome P450 family 11 subfamily B member 2)
- DDIT3 (DNA damage inducible transcript 3)
- DKK3 (dickkopf Wnt signaling pathway inhibitor 3)
- DUSP14 (dual specificity phosphatase 14)
- EEF2 (eukaryotic translation elongation factor 2)
- EGFR (epidermal growth factor receptor)
- ELANE (elastase, neutrophil expressed)
- ESR1 (estrogen receptor 1)
- ETS1 (ETS proto-oncogene 1, transcription factor)
- F13A1 (coagulation factor XIII A chain)
- FANCA (FA complementation group A)
- FANCC (FA complementation group C)
- FANCD2 (FA complementation group D2)
- FAS (Fas cell surface death receptor)
- FGF2 (fibroblast growth factor 2)
- FLT1 (fms related receptor tyrosine kinase 1)
- FOXO1 (forkhead box O1)
- FOXO3 (forkhead box O3)
- HAMP (hepcidin antimicrobial peptide)
- HAS2 (hyaluronan synthase 2)
- HAVCR2 (hepatitis A virus cellular receptor 2)
- HGF (hepatocyte growth factor)
- HIF1A (hypoxia inducible factor 1 subunit alpha)
- HSP90B1 (heat shock protein 90 beta family member 1)
- HTRA2 (HtrA serine peptidase 2)
- HUNK (hormonally up-regulated Neu-associated kinase)
- IER3 (immediate early response 3)
- IFNA1 (interferon alpha 1)
- IFNG (interferon gamma)
- IL10 (interleukin 10)
- IL11 (interleukin 11)
- IL12A (interleukin 12A)
- IL13 (interleukin 13)
- IL13RA2 (interleukin 13 receptor subunit alpha 2)
- IL18 (interleukin 18)
- IL1B (interleukin 1 beta)
- IL2 (interleukin 2)
- IL32 (interleukin 32)
- IL33 (interleukin 33)
- IL6 (interleukin 6)
- IL6R (interleukin 6 receptor)
- IL6ST (interleukin 6 cytokine family signal transducer)
- IL7 (interleukin 7)
- INHBB (inhibin subunit beta B)
- ITGA5 (integrin subunit alpha 5)
- JAK2 (Janus kinase 2)
- LAMC2 (laminin subunit gamma 2)
- LEP (leptin)
- LGALS9 (galectin 9)
- MAPK14 (mitogen-activated protein kinase 14)
- MAPT (microtubule associated protein tau)
- MDM2 (MDM2 proto-oncogene)
- MMP1 (matrix metallopeptidase 1)
- MMP2 (matrix metallopeptidase 2)
- MMP9 (matrix metallopeptidase 9)
- MTOR (mechanistic target of rapamycin kinase)
- MTTP (microsomal triglyceride transfer protein)
- MUC5AC (mucin 5AC, oligomeric mucus/gel-forming)
- MUC5B (mucin 5B, oligomeric mucus/gel-forming)
- MYD88 (MYD88 innate immune signal transduction adaptor)
- NEIL1 (nei like DNA glycosylase 1)
- NFE2L2 (NFE2 like bZIP transcription factor 2)
- NFKB1 (nuclear factor kappa B subunit 1)
- NGF (nerve growth factor)
- NOS2 (nitric oxide synthase 2)
- NOX1 (NADPH oxidase 1)
- NOX4 (NADPH oxidase 4)
- NPPC (natriuretic peptide C)
- NRF1 (nuclear respiratory factor 1)
- NT5M (5',3'-nucleotidase, mitochondrial)
- OAZ1 (ornithine decarboxylase antizyme 1)
- OLR1 (oxidized low density lipoprotein receptor 1)
- PCSK9 (proprotein convertase subtilisin/kexin type 9)
- PIK3CG (phosphatidylinositol-4,5-bisphosphate 3-kinase catalytic subunit gamma)
- PPARG (peroxisome proliferator activated receptor gamma)
- PRKCA (protein kinase C alpha)
- PRKCD (protein kinase C delta)
- PRPS1 (phosphoribosyl pyrophosphate synthetase 1)
- PSEN1 (presenilin 1)
- PTGDR (prostaglandin D2 receptor)
- PTPA (protein phosphatase 2 phosphatase activator)
- RGS4 (regulator of G protein signaling 4)
- RIGI (RNA sensor RIG-I)
- RPS13 (ribosomal protein S13)
- RPS6KA1 (ribosomal protein S6 kinase A1)
- SEC62 (SEC62 preprotein translocation factor)
- SERPINE1 (serpin family E member 1)
- SERPING1 (serpin family G member 1)
- SFRP5 (secreted frizzled related protein 5)
- SIRT1 (sirtuin 1)
- SPARC (secreted protein acidic and cysteine rich)
- SPP1 (secreted phosphoprotein 1)
- TBXAS1 (thromboxane A synthase 1)
- TGFB1 (transforming growth factor beta 1)
- TIMP2 (TIMP metallopeptidase inhibitor 2)
- TLR3 (toll like receptor 3)
- TLR7 (toll like receptor 7)
- TLR8 (toll like receptor 8)
- TLR9 (toll like receptor 9)
- TMPRSS6 (transmembrane serine protease 6)
- TNF (tumor necrosis factor)
- TNFRSF11B (TNF receptor superfamily member 11b)
- TNFSF13B (TNF superfamily member 13b)
- TP53 (tumor protein p53)
- TSHR (thyroid stimulating hormone receptor)
- TSLP (thymic stromal lymphopoietin)
- TTK (TTK protein kinase)
- UCP3 (uncoupling protein 3)
- UGDH (UDP-glucose 6-dehydrogenase)
- VEGFA (vascular endothelial growth factor A)
- WNT5A (Wnt family member 5A)

Gene list: overproduction
